GO term: (3R)-hydroxyacyl-[acyl-carrier-protein] dehydratase activity
Species: Candida parapsilosis CDC317
Database: Gene Ontology annotations
Description: Catalysis of the reaction: a (3R)-hydroxyacyl-[acyl-carrier-protein] = a (2E)-enoyl-[acyl-carrier-protein] + H2O.
Identifier: GO:0019171
Synonyms: 3-hydroxyacyl-[acyl-carrier protein] dehydratase activity; 3-hydroxyacyl-ACP dehydratase activity
Parent terms: is a hydro-lyase activity
Aspect: molecular function
Evidence codes: IEA electronic annotation

Genes annotated directly (1):
- FAS1 (tetrafunctional fatty acid synthase subunit): enables, IEA
